negative regulation of vasculature development involved in avascular cornea development in camera-type eye
Mus musculus, Gene Ontology annotations

Any negative regulation of vasculature development that is involved in developing an avascular cornea of a camera-type eye.

Identifier: GO:1901346
Synonyms: down regulation of vasculature development involved in avascular cornea development; down regulation of vasculature development involved in avascular cornea development in camera-type eye; down-regulation of vasculature development involved in avascular cornea development; down-regulation of vasculature development involved in avascular cornea development in camera-type eye; downregulation of vasculature development involved in avascular cornea development; downregulation of vasculature development involved in avascular cornea development in camera-type eye
Parent terms: is a negative regulation of vasculature development; part of avascular cornea development in camera-type eye
Aspect: biological process
Evidence codes: IBA biological aspect of ancestor; IEA electronic annotation; ISO sequence orthology; ISS sequence or structural similarity

Genes annotated directly (1):
- Angptl7 (angiopoietin-like 7): involved in, ISS; IBA; IEA; ISO
